Organism: Schizosaccharomyces pombe
Source: PomBase single-locus phenotype annotations

Genes whose perturbation gives this phenotype (2):
- lem2 (LEM domain nuclear inner membrane protein Heh1/Lem2): lem2deltaC (partial_amino_acid_deletion, Not assayed or wild type, Chromatin immunoprecipitation experiment) PMID:26744419
- sep1 (DNA-binding forkhead transcription factor Sep1): sep1delta (deletion, Chromatin immunoprecipitation experiment) PMID:25847133

Phenotype: normal chromatin binding at centromere central core
A molecular function phenotype in which the occurrence of chromatin binding by a gene product (usually a protein) in a mutant is normal (i.e. indistinguishable from wild type) at the centromere central core.
Identifier: FYPO:0004879
Parent terms: is a normal chromatin binding
